# AUA

Organism: Caenorhabditis elegans
Source: WormBase anatomy annotations
Further genes annotated only to more specific terms: 430

Neuron class of two neurons with cell bodies situated in the lateral ganglia.

Genes expressed here: enriched, WBPaper00061651 (95):
- ags-3 (Activator of G protein signaling;TPR_REGION domain-containing protein;Tetratricopeptide repeat protein 28)
- AH9.6 (uncharacterized protein)
- atf-4 (Transcription factor atf-4 homolog)
- best-23 (Bestrophin homolog)
- C34B4.3 (G_PROTEIN_RECEP_F1_2 domain-containing protein)
- C37A5.11 (Very-long-chain 3-oxoacyl-CoA synthase)
- cab-1 (Protein cab-1)
- cah-4 (Alpha-carbonic anhydrase domain-containing protein)
- cal-8 (EF-hand domain-containing protein)
- cdc-5L (Cell division cycle 5-like protein)
- ceh-6 (Homeobox protein ceh-6)
- cht-5 (Glycoside hydrolase family 19 catalytic domain-containing protein)
- ctc-1
- ctc-3
- cyc-2.1 (Cytochrome c 2.1)
- D2023.3 (C2 domain-containing protein)
- dmd-6 (DM domain-containing protein)
- droe-4 (dietary restriction over expressed)
- eat-4 (Major facilitator superfamily (MFS) profile domain-containing protein;putative vesicular glutamate transporter eat-4)
- eef-1B.1 (putative elongation factor 1-beta/1-delta 1)
- eef-1G (putative elongation factor 1-gamma)
- egl-21 (Carboxypeptidase E)
- egl-30 (Guanine nucleotide-binding protein subunit alpha)
- eva-1 (Protein eva-1;SUEL-type lectin domain-containing protein)
- F07H5.4 (pseudo)
- F28F9.3 (Neuropeptide-Like Protein)
- F36G3.3 (LITAF domain-containing protein)
- F44E5.4 (Heat shock protein 70)
- F44E5.5 (Heat shock protein 70)
- F54F12.2 (DUF1980 domain-containing protein;PGG domain-containing protein)
- F58H1.7 (Prohormone-4)
- fbxa-24 (DUF38 domain-containing protein)
- flp-21 (GLGPRPLRF-amide)
- flp-32 (FMRF-Like Peptide)
- flp-8 (FMRF-Like Peptide)
- glb-17 (Globin domain-containing protein)
- glb-18 (Globin domain-containing protein)
- glb-7 (Globin domain-containing protein)
- glb-9 (Globin domain-containing protein;Globin-like protein 9)
- hil-2 (Histone H1.2)
- his-35 (Histone H2A)
- his-37 (Histone H4)
- his-41 (putative histone H2B 3)
- hlh-32 (BHLH domain-containing protein)
- hrpa-1 (Heterogeneous nuclear ribonucleoprotein A1)
- hsp-16.41 (Heat shock protein Hsp-16.41)
- inpp-1 (Inositol polyphosphate-related phosphatase domain-containing protein)
- K02F2.5 (Conserved secreted protein)
- K10B2.4 (Protein Asterix)
- kvs-1 (BTB domain-containing protein)
- linc-11 (ncRNA)
- lntl-1 (LIN-24 (Twenty-four) Like)
- M01H9.3 (uncharacterized protein)
- M01H9.4 (Mediator of RNA polymerase II transcription subunit 7)
- msa-1 (uncharacterized protein)
- ND1 (NADH dehydrogenase subunit 1)
- nlp-21 (Neuropeptide-Like Protein)
- nlp-7 (Neuropeptide-like protein 7)
- npr-17 (putative G-protein coupled receptor C06G4.5)
- nssp-29 (Toxin)
- nssp-37 (Neuropeptide-Like Protein)
- nssp-39 (Neuropeptide-Like Protein)
- nssp-64 (neuronal small secreted protein)
- nssp-66 (uncharacterized protein)
- nssp-70 (Protein sleepless)
- nssp-77 (Neuropeptide-Like Protein)
- nssp-81 (neuronal small secreted protein)
- nssp-88 (Neuropeptide-Like Protein)
- pab-1 (Polyadenylate-binding protein)
- pgal-1 (putative peptidyl-alpha-hydroxyglycine alpha-amidating lyase pgal-1)
- pghm-1 (putative peptidylglycine alpha-hydroxylating monooxygenase 1)
- rbm-3.2 (RRM domain-containing protein)
- rol-6 (Cuticle collagen rol-6)
- rpl-23A.1 (Large ribosomal subunit protein uL23A)
- rpl-27 (Large ribosomal subunit protein eL27)
- rpl-38 (Large ribosomal subunit protein eL38)
- rpl-7A (Large ribosomal subunit protein eL8)
- rplp-1 (Large ribosomal subunit protein P1)
- rps-16 (Small ribosomal subunit protein uS9)
- sbt-1 (Neuroendocrine protein 7B2)
- snt-4 (C2 domain-containing protein)
- soc-2 (Leucine-rich repeat protein soc-2)
- srx-123 (pseudo)
- srx-124 (pseudo)
- sshk-1 (ShKT domain-containing protein)
- ssr-2 (Sperm-Specific family, class R)
- sto-5 (Band 7 domain-containing protein)
- T10B5.4 (N-acetyltransferase domain-containing protein;aralkylamine N-acetyltransferase)
- T22F7.4 (DUF19 domain-containing protein)
- tct-1 (Translationally-controlled tumor protein homolog)
- unc-14 (RUN domain-containing protein)
- Y41C4A.17 (ncRNA)
- Y54E10BL.3 (CcoQ/FixQ family Cbb3-type cytochrome c oxidase assembly chaperone)
- ZC443.4 (DUF659 domain-containing protein)
- ZK512.7 (uncharacterized protein)

Identifier: WBbt:0006817
Parent terms: is a neuron
Child terms with annotated genes: AUAR (347); AUAL (486)
